GO term: mannosyltransferase activity
Species: Candida dubliniensis CD36
Database: Gene Ontology annotations
Description: Catalysis of the transfer of a mannosyl group to an acceptor molecule, typically another carbohydrate or a lipid.
Identifier: GO:0000030
Parent terms: is a hexosyltransferase activity
Child terms with annotated genes: alpha-1,6-mannosyltransferase activity (1); GPI mannosyltransferase activity (2); alpha-1,4-mannosyltransferase activity (1)
Aspect: molecular function
Evidence codes: IEA electronic annotation

Genes annotated directly: enables, IEA (22):
BMT6, MNN9, MNT2, BMT9, PMT5, ALG1, PMT4, BMT1, OCH1, RHD1, BMT7, CD36_64690, BMT5, PMT1, BMT8, ANP1, MNT3, PMT6, BMT4, MNT1, PMT2, BMT3

Further genes annotated to more specific terms (2):
CD36_41990, CD36_04030
